# positive regulation of behavior (GO:0048520)

Organism: Caenorhabditis elegans
Source: WormEnrichr library GO Biological Process GeneRIF Predicted zscore
Set type: genes predicted for the term from their co-expression with genes already linked to it

Genes (200):
aat-5, abts-3, acy-2, aex-3, aexr-3, amt-3, apt-9, arcp-1, avr-14, bug-1, C03H5.6, C26D10.6, cab-1, cah-6, cal-4, camt-1, ccb-1, cdka-1, cest-19, cha-1, cho-1, ckr-1, ckr-2, clh-2, clip-1,
cmk-1, cpna-5, daf-37, daf-5, dgk-1, dgk-3, dgk-5, DH11.5, dmsr-1, dmsr-8, dop-1, dop-2, dop-5, drn-1, dyn-1, eat-4, egl-2, egl-21, egl-8, exp-2, F10E7.9, F19C6.3, F20A1.4, F20D6.8, F21D12.3,
F28E10.1, F32B5.7, F54C9.7, F54G2.1, flp-1, flp-9, frm-3, frm-8, frpr-9, gar-1, gar-2, gbb-1, gbb-2, glb-24, glb-25, glc-3, glr-5, gnrr-4, gpa-7, gpcp-1, H01G02.3, H10E21.5, H11E01.3, hif-1, ida-1,
ilcr-1, inx-1, jip-1, jnk-1, jph-1, K02F2.5, K05F1.6, K09E4.4, kcc-2, kcnl-1, kcnl-3, kin-1, kin-2, klp-4, kvs-3, lec-3, lev-10, lgc-39, lgc-46, lgc-56, lgc-58, lge-1, lim-9, lron-5, madd-4,
marc-5, mec-1, mec-18, mfsd-6, mgl-2, mgl-3, mpz-1, nanp-1, nca-2, ncx-4, nep-11, nep-21, nep-26, nhr-1, nlp-13, nlp-14, nlp-8, npr-16, npr-18, npr-2, npr-3, npr-7, nrsn-1, nrx-1, nssp-70,
pde-1, pde-4, pdf-1, pdfr-1, pghm-1, pitp-1, plc-1, pll-1, prhg-1, ptl-1, qui-1, rab-3, rbf-1, rga-6, rgs-6, rhgf-1, rimb-1, rpy-1, sad-1, saeg-1, sbt-1, scd-2, seb-3, shl-1, sipa-1,
slo-1, slo-2, snt-1, snt-4, sol-1, srsy-2, sue-1, sul-2, syd-1, T12A7.2, T28D6.5, tag-180, tax-6, tbc-16, tbc-8, tmc-1, tom-1, tpa-1, trk-1, trp-2, twk-17, twk-2, tyra-3, ubc-17, unc-1,
unc-10, unc-103, unc-104, unc-13, unc-14, unc-17, unc-18, unc-2, unc-25, unc-36, unc-41, unc-43, unc-58, unc-64, unc-7, unc-77, unc-79, unc-80, unc-9, VM106R.1, W05H12.1, Y54G2A.26, ZC581.9, ZK265.7, ZK721.3
